# proximal convoluted tubule

Organism: Danio rerio
Source: FishEnrichr library Phenotype GeneRIF Predicted zscore
Set type: genes predicted for the term from their co-expression with genes already linked to it

Genes (75):
- rxfp1 (relaxin family peptide receptor 1)
- pappa2 (pappalysin 2)
- tbx16l (T-box transcription factor 16, like)
- lef1 (lymphoid enhancer binding factor 1)
- il6st (interleukin 6 cytokine family signal transduce)
- wnt5b (wingless-type MMTV integration site family, member 5b)
- pkd2 (polycystic kidney disease 2)
- gata6 (GATA binding protein 6)
- her1 (hairy-related 1)
- gata5 (GATA binding protein 5)
- gli2b (GLI family zinc finger 2b)
- pax3b (paired box 3b)
- tll1 (tolloid-like 1)
- alcamb (activated leukocyte cell adhesion molecule b)
- ndr2 (nodal-related 2)
- casp8 (caspase 8, apoptosis-related cysteine peptidase)
- ptges (prostaglandin E synthase)
- klf4 (KLF transcription factor 4)
- egfra (epidermal growth factor receptor a (erythroblastic leukemia viral (v-erb-b) oncogene homolog, avian))
- calcrla (calcitonin receptor like receptor a)
- piezo1 (piezo type mechanosensitive ion channel component 1 (Er blood group))
- tgfb1a (transforming growth factor, beta 1a)
- fosab (Fos proto-oncogene, AP-1 transcription factor subunit b)
- fzd7a (frizzled class receptor 7a)
- hoxb1a (homeobox B1a)
- prickle1a (prickle homolog 1a)
- tbx18 (T-box transcription factor 18)
- cxcl18b (chemokine (C-X-C motif) ligand 18b)
- mespba (mesoderm posterior ba)
- cyp2aa9 (cytochrome P450, family 2, subfamily AA, polypeptide 9)
- erbb2 (erb-b2 receptor tyrosine kinase 2)
- spry4 (sprouty homolog 4 (Drosophila))
- crispld2 (cysteine rich secretory protein LCCL domain containing 2)
- tfap2c (transcription factor AP-2 gamma (activating enhancer binding protein 2 gamma))
- lamb1a (laminin subunit beta 1a)
- cert1a (ceramide transporter 1a)
- kif7 (kinesin family member 7)
- znfl1 (zinc finger-like gene 1)
- spred2b (sprouty related EVH1 domain containing 2b)
- lbx2 (ladybird homeobox 2)
- tcf21 (transcription factor 21)
- wnt3a (wingless-type MMTV integration site family, member 3A)
- greb1 (growth regulating estrogen receptor binding 1)
- crabp2b (cellular retinoic acid binding protein 2, b)
- fgf3 (fibroblast growth factor 3)
- efemp2a (EGF-like fibulin extracellular matrix protein 2a)
- has2 (hyaluronan synthase 2)
- cdx1a (caudal type homeobox 1a)
- sfrp1a (secreted frizzled-related protein 1a)
- foxc1b (forkhead box C1b)
- nes (nestin)
- nhsl1b (NHS-like 1b)
- nrarpb (NOTCH regulated ankyrin repeat protein b)
- mul2 (mitochondrial E3 ubiquitin protein ligase 2)
- sulf1 (sulfatase 1)
- stat6 (signal transducer and activator of transcription 6, interleukin-4 induced)
- vclb (vinculin b)
- gdnfa (glial cell derived neurotrophic factor a)
- vegfaa (vascular endothelial growth factor Aa)
- abrab (actin binding Rho activating protein b)
- p4ha2 (procollagen-proline, 2-oxoglutarate 4-dioxygenase (proline 4-hydroxylase), alpha polypeptide 2)
- cyp1c1 (cytochrome P450, family 1, subfamily C, polypeptide 1)
- efnb2b (ephrin B2b)
- pdgfrb (platelet-derived growth factor receptor, beta polypeptide)
- krt8 (keratin 8)
- jdp2b (Jun dimerization protein 2b)
- msgn1 (mesogenin 1)
- clcn2b (chloride voltage-gated channel 2b)
- duox (dual oxidase)
- cdx4 (caudal type homeobox 4)
- lama1 (laminin subunit alpha 1)
- mvp (major vault protein)
- cers2b (ceramide synthase 2b)
- sox17 (SRY-box transcription factor 17)
- lft1 (lefty1)
